C-C chemokine receptor activity
Danio rerio, Gene Ontology annotations

Combining with a C-C chemokine and transmitting the signal from one side of the membrane to the other to initiate a change in cell activity. C-C chemokines do not have an amino acid between the first two cysteines of the characteristic four-cysteine motif.

Identifier: GO:0016493
Parent terms: is a chemokine receptor activity
Aspect: molecular function
Evidence codes: IBA biological aspect of ancestor

Genes annotated directly: enables, IBA (23):
ackr3a ackr4a ackr4b ccr12a ccr12b.2 ccr2 ccr6a ccr6b ccr9a ccr9b cxcr2 cxcr3.1 cxcr3.2 cxcr3.3 gpr75 rxfp3.2a rxfp3.3a1 rxfp3.3a2 rxfp3.3a3 si:cabz01093077.1 si:ch211-207g17.3 xcr1a.1 xcr1b.3
